# 2-dehydro-3-deoxy-phosphogluconate aldolase activity

Organism: Pseudomonas aeruginosa PAO1
Source: Gene Ontology annotations
Aspect: molecular function
Evidence codes: IEA electronic annotation; ISS sequence or structural similarity

Catalysis of the reaction: 2-dehydro-3-deoxy-D-gluconate 6-phosphate = pyruvate + D-glyceraldehyde 3-phosphate.

Genes annotated directly (2):
- PA3131 (aldolase): enables, IEA
- PA3181 (2-dehydro-3-deoxy-phosphogluconate aldolase): enables, IEA; ISS

Identifier: GO:0008675
Parent terms: is a aldehyde-lyase activity
